# GTPBP3-MTO1 complex

Organism: Homo sapiens
Source: Gene Ontology annotations
Aspect: cellular component
Evidence codes: IBA biological aspect of ancestor; IDA direct assay; IMP mutant phenotype

A protein complex consisting of GTP binding protein 3 (GTPBP3) and mitochondrial tRNA translation optimization 1 (MTO1). The complex catalyzes the formation of 5-taurinomethyluridine at wobble position U34 of mitochondrial tRNAs.

Genes annotated directly (2):
- MTO1 (mitochondrial tRNA translation optimization 1): part of, IMP PMID:29390138; IDA PMID:33619562; IBA
- GTPBP3 (GTP binding protein 3, mitochondrial): part of, IMP PMID:29390138; IDA PMID:33619562

Identifier: GO:7770010
Synonyms: 5-taurinomethyluridine-tRNA synthase
Parent terms: is a transferase complex
